Organism: Homo sapiens
Source: Harmonizome dataset ENCODE Histone Modification Site Profiles (part 2 of 2)
Set type: histone modification site profile
Association: gene-histone modification site profile associations by modification of histone near gene in cell line
Measurement: histone DNA-binding by ChIP-seq

Genes, continued:
MTMR14, MTOR, MTRES1, MTRF1, MTRNR2L2, MTRNR2L3, MTTP, MTURN, MTX1, MTX3, MUM1, MUS81, MUTYH, MVB12A, MVK, MVP, MXD1, MXD3, MXD4, MXRA8, MYBBP1A, MYBL1, MYBL2, MYCBP, MYDGF,
MYEF2, MYH14, MYH7, MYH7B, MYL6, MYL6B, MYLK-AS1, MYO19, MYO1C, MYO7A, MYO9A, MYPOP, MZF1, MZT1, MZT2A, MZT2B, N4BP2, N4BP2L2-IT2, NAA10, NAA38, NAA40, NAA80, NAALAD2, NAB2, NABP1,
NABP2, NAGA, NAGK, NAGLU, NAGPA, NAIF1, NALF2, NARF, NARS1, NAT14, NAXE, NBPF15, NBPF3, NCAPD3, NCAPH, NCBP2, NCBP3, NCMAP, NCOA7, NDC80, NDE1, NDRG3, NDST2, NDUFA1, NDUFA11,
NDUFA12, NDUFA13, NDUFA3, NDUFA7, NDUFAF1, NDUFAF5, NDUFAF7, NDUFAF8, NDUFB1, NDUFB4, NDUFB5, NDUFB6, NDUFB7, NDUFB8, NDUFS7, NDUFS8, NDUFV1, NDUFV3, NECAB3, NECAP2, NEDD1, NEDD4, NEIL1, NEIL2, NEK1,
NEK10, NEK11, NEK2, NEK4, NEK5, NEK8, NEMP1, NEMP2, NENF, NEO1, NES, NEU1, NEU3, NEURL2, NEURL4, NFATC2IP, NFE2, NFE2L3, NFIC, NFKB2, NFKBIA, NFKBIB, NFKBID, NFKBIL1, NFU1,
NFYA, NFYB, NGEF, NGLY1, NHEJ1, NHERF2, NHP2, NHSL1-AS1, NHSL3, NIF3L1, NIFK, NIPAL1, NIPAL3, NIPSNAP1, NIPSNAP2, NIPSNAP3A, NISCH, NIT1, NIT2, NKAP, NKAPD1, NKAPP1, NKIRAS1, NKX3-1, NLE1,
NLRX1, NMB, NME2, NME3, NME4, NME6, NME7, NMNAT1, NMNAT3, NMRAL1, NMRAL2P, NNAT, NOC2L, NOC3L, NOC4L, NOL11, NOL12, NOL3, NOL6, NOL8, NOL9, NOMO1, NOMO2, NOMO3, NOP16,
NOP2, NOP53, NOP56, NOSIP, NOTCH2NLA, NOTUM, NOVA1, NOXA1, NPC2, NPDC1, NPHP3, NPHP3-ACAD11, NPHP3-AS1, NPM3, NPRL2, NPRL3, NQO2, NR0B2, NR1D1, NR2C2AP, NRBP2, NRM, NRP1, NRSN2, NSA2,
NSDHL, NSMAF, NSMCE1, NSMCE2, NSMCE3, NSMCE4A, NSUN3, NSUN4, NSUN5, NSUN6, NT5C, NT5C3B, NT5DC2, NTAQ1, NTHL1, NTN4, NUB1, NUBP1, NUBP2, NUCB1, NUCB2, NUDC, NUDCD2, NUDT1, NUDT12,
NUDT13, NUDT15, NUDT16, NUDT16L1, NUDT18, NUDT19, NUDT2, NUDT21, NUDT22, NUDT5, NUDT8, NUF2, NUP107, NUP188, NUP214, NUP85, NUPR1, NVL, NXF1, NXPE3, NXT1, NYNRIN, OARD1, OAS3, OAZ3,
OBSL1, OCEL1, OCIAD1, OCRL, ODAD3, ODAD4, ODC1, ODF2, ODR4, OFD1, OGFOD1, OGFOD2, OGFOD3, OGG1, OLMALINC, OMA1, OPA3, OPHN1, OPLAH, OPRL1, OPTN, ORAI3, ORC1, ORC2, ORM1,
ORM2, ORMDL1, OS9, OSBPL7, OSGEP, OSGEPL1, OSGIN2, OSR2, OST4, OSTM1, OTUB1, OTUB2, OTUD1, OTUD5, OTUD6B, OTX1, OVCA2, OXLD1, OXNAD1, OXSM, P2RX4, P2RY11, P2RY8, P3H1, P3H3,
P3H4, P4HA2, P4HB, PA2G4, PAAF1, PABIR2, PABPC1L, PACC1, PACRGL, PACS1, PAF1, PAFAH1B3, PAFAH2, PAK1IP1, PAN2, PAQR3, PAQR4, PAQR7, PAQR9, PARD6A, PARP10, PARP14, PARP16, PARP2, PARP3,
PARP9, PARPBP, PARS2, PASK, PAXBP1-AS1, PAXX, PBDC1, PBX2, PCBD1, PCBD2, PCBP1, PCBP1-AS1, PCBP4, PCCB, PCED1A, PCGF6, PCIF1, PCK1, PCM1, PCNX1, PCNX3, PCOTH, PCSK1N, PCSK4, PCSK7,
PCYOX1L, PCYT1B, PDAP1, PDCD11, PDCD2, PDCD2L, PDCD4, PDCD5, PDCL3, PDE4DIP, PDGFB, PDGFRL, PDHB, PDK2, PDK3, PDLIM3, PDLIM7, PDP2, PDPK1, PDPR, PDRG1, PDXDC2P-NPIPB14P, PDZD7, PEA15, PELI3,
PEMT, PEPD, PER1, PET100, PEX1, PEX10, PEX11A, PEX11B, PEX12, PEX16, PEX19, PEX26, PEX39, PEX5, PEX6, PFAS, PFDN2, PFDN5, PFKFB1, PFN4, PGAM5, PGAP3, PGAP6, PGBD1, PGC,
PGD, PGLS, PGM2, PGP, PGPEP1, PHB1, PHB2, PHC1, PHETA1, PHF13, PHF19, PHF20, PHF20L1, PHF7, PHKA1, PHKG2, PHLDA1, PHLDA3, PHLDB3, PHLPP2, PHOSPHO2, PHOSPHO2-KLHL23, PHPT1, PHYHD1, PHYKPL,
PI4K2A, PI4K2B, PI4KAP1, PI4KB, PIAS3, PIBF1, PICK1, PIDD1, PIF1, PIGA, PIGB, PIGC, PIGF, PIGH, PIGM, PIGO, PIGQ, PIGS, PIGT, PIGU, PIGW, PIGX, PIGY, PIGZ, PIH1D1,
PIH1D2, PILRB, PIM1, PIN1, PIN4, PIP4K2C, PIP4P2, PIR, PIR-FIGF, PITHD1, PITPNM1, PITRM1, PITX1, PJVK, PKIG, PKLR, PKMYT1, PKN1, PKN3, PKP3, PLA2G12B, PLA2G15, PLA2G6, PLBD2, PLCB3,
PLCD3, PLD2, PLD3, PLEKHA7, PLEKHG2, PLEKHG4, PLEKHG6, PLEKHH3, PLEKHM1P1, PLEKHM2, PLEKHM3, PLEKHO1, PLGRKT, PLIN3, PLK2, PLK3, PLK4, PLOD1, PLOD3, PLPBP, PLPP1, PLPP5, PLRG1, PLXNA1, PLXNA2,
PLXNA3, PLXNB1, PM20D2, PMEL, PML, PMM1, PMPCA, PMS1, PMS2, PMS2P1, PMS2P3, PMS2P4, PMVK, PNKD, PNKP, PNP, PNPLA3, PNPO, POC1A, POC5, PODNL1, PODXL2, POFUT2, POFUT3, POGLUT1,
POGLUT3, POLA2, POLB, POLD2, POLD3, POLDIP2, POLE, POLE2, POLE3, POLH, POLI, POLK, POLL, POLM, POLQ, POLR1A, POLR1C, POLR1E, POLR1G, POLR1H, POLR2C, POLR2E, POLR2G, POLR2H, POLR2J3,
POLR2J4, POLR2K, POLR2L, POLR2M, POLR3A, POLR3C, POLR3D, POLR3F, POLR3G, POLR3K, POM121, POM121C, POMT1, POMT2, POMZP3, PON3, POP1, POP4, POP5, POP7, POU2AF3, POU6F1, PPAN, PPAN-P2RY11, PPCDC,
PPCS, PPFIA3, PPIA, PPIE, PPIL2, PPIL3, PPIL6, PPM1F, PPOX, PPP1CA, PPP1R12C, PPP1R13B, PPP1R13L, PPP1R15A, PPP1R26, PPP1R3D, PPP1R3E, PPP1R7, PPP2R2D, PPP2R3B, PPP4C, PPP4R1L, PPP6R2, PPT1, PPWD1,
PQBP1, PRDM10, PRDM10-DT, PRDX2, PRDX5, PRDX6, PREB, PRELID1, PRICKLE3, PRICKLE4, PRIM1, PRKACB, PRKAG1, PRKAR2A, PRKCSH, PRKCZ, PRKD2, PRKRA, PRKRIP1, PRMT3, PRMT6, PRMT7, PROC, PRODH2, PRORSD1P,
PROS1, PROSER3, PROZ, PRPF18, PRPF3, PRPF31, PRPF38A, PRPF6, PRR12, PRR14, PRR14L, PRR15, PRR19, PRR7, PRUNE1, PRXL2A, PRXL2B, PRXL2C, PSD, PSD4, PSEN2, PSENEN, PSMA4, PSMB4, PSMB6,
PSMB8, PSMC1, PSMC3, PSMC3IP, PSMC4, PSMC5, PSMD10, PSMD13, PSMD2, PSMD3, PSMD4, PSMD5, PSMD7, PSMD8, PSMD9, PSMG3, PSRC1, PSTK, PTCD1, PTCD3, PTGES2, PTGR2, PTMA, PTMS, PTOV1,
PTPA, PTPDC1, PTPN18, PTPN6, PTS, PUS1, PUS3, PVALEF, PVR, PWP1, PXK, PXMP2, PXYLP1, PYCR1, PYCR2, PYCR3, PYGL, PYGO2, PYROXD1, PYROXD2, QARS, QPCTL, QPRT, QSOX1, QTGAL,
QTMAN, QTRT1, R3HCC1, R3HDM4, RAB13, RAB17, RAB1B, RAB22A, RAB24, RAB27A, RAB3A, RAB42, RAB5B, RAB5IF, RABEP2, RABEPK, RABGAP1, RABIF, RABL3, RABL6, RAD1, RAD23A, RAD51, RAD51AP1, RAD51B,
RAD51C, RAD51D, RAD54L, RAD54L2, RAD9A, RAMAC, RAN, RANBP1, RANGRF, RAP1GAP, RAPGEF2, RARRES2, RASL10B, RASSF7, RAVER1, RB1, RBAK, RBAK-RBAKDN, RBBP4, RBBP5, RBBP8, RBBP9, RBFA, RBIS, RBL1,
RBM15B, RBM19, RBM22, RBM3, RBM38, RBM41, RBM42, RBM45, RBM48, RBM5, RBM5-AS1, RBM7, RBM8A, RBMX, RBMX2, RBMY3AP, RBP5, RBSN, RCAN1, RCAN3, RCAN3AS, RCBTB2, RCC1L, RCCD1, RCE1,
RCN2, RCOR2, RCOR3, RDH10, RDH14, RECQL4, REEP2, REEP4, REEP6, RELA, RER1, RESF1, RETREG2, RETSAT, REX1BD, RFC2, RFC3, RFC4, RFC5, RFNG, RFT1, RFX1, RFX5, RFXANK, RGL2,
RGN, RGPD5, RGPD8, RGS19, RGS5, RHBDD1, RHBDD2, RHBDL2, RHNO1, RHOB, RHOT1, RHOT2, RIBC1, RIC8A, RIDA, RIGI, RILPL1, RILPL2, RIN1, RINT1, RIOK1, RIOK2, RIOX1, RIPOR1, RIPPLY1,
RIT1, RITA1, RMC1, RMDN1, RMI2, RMND5A, RMND5B, RMRP, RNASE8, RNASEH2A, RNASEH2C, RNASEK, RNASEK-C17orf49, RND1, RNF103-CHMP3, RNF113A, RNF115, RNF122, RNF123, RNF138P1, RNF141, RNF166, RNF185, RNF187, RNF207,
RNF214, RNF216P1, RNF24, RNF25, RNF26, RNF40, RNF41, RNF6, RNFT1, RNPEP, RNPEPL1, RNU6ATAC, ROCK1P1, ROGDI, ROM1, RORC, RPA1, RPA2, RPAP1, RPAP2, RPAP3, RPF2, RPH3AL, RPL10, RPL10A,
RPL12, RPL13A, RPL13AP5, RPL14, RPL15, RPL17, RPL17-C18orf32, RPL18, RPL18A, RPL19, RPL22, RPL22L1, RPL23, RPL23AP53, RPL24, RPL26L1, RPL27, RPL27A, RPL28, RPL29, RPL30, RPL35, RPL36A, RPL36A-HNRNPH2, RPL36AL,
RPL37, RPL4, RPL41, RPL7, RPL9, RPLP1, RPLP2, RPP25L, RPP30, RPP40, RPPH1, RPS11, RPS12, RPS13, RPS15, RPS16, RPS2, RPS20, RPS21, RPS23, RPS26, RPS27, RPS27A, RPS27L, RPS28,
RPS2P32, RPS5, RPS6, RPS6KA4, RPS6KB2, RPS8, RPSA, RPUSD1, RPUSD2, RPUSD3, RRAGA, RRAGC, RRAS, RRM2B, RRN3, RRN3P3, RRP12, RRP36, RRP7A, RRP7BP, RRP8, RRP9, RSAD1, RSPH3, RTEL1,
RTEL1-TNFRSF6B, RTF2, RTN3, RTTN, RUBCN, RUFY1, RUFY2, RUNDC1, RUSC1-AS1, RUSF1, RUVBL2, RWDD2B, RWDD4, RXFP4, RXYLT1, S100A1, S100A13, S100P, S100PBP, SAA4, SAAL1, SAC3D1, SACK1H, SAFB, SAFB2,
SAMD1, SAMD10, SAMHD1, SAMM50, SANBR, SAP18, SAP30, SAP30L, SAPCD2, SAR1B, SARDH, SARS2, SART1, SAT1, SAT2, SAV1, SAXO2, SAXO6, SAYSD1, SBDS, SBDSP1, SCAF1, SCAI, SCAMP3, SCAMP4,
SCAND1, SCAND2P, SCAND3, SCAPER, SCARA3, SCARF2, SCARNA16, SCARNA2, SCARNA6, SCARNA8, SCARNA9L, SCLT1, SCN1B, SCNM1, SCO2, SCP2, SCRIB, SCRN2, SCYL1, SDCBP2, SDF2L1, SDF4, SDHAF2, SDHAF4, SDHAP1,
SDHAP2, SDHAP3, SDHB, SDHC, SDHD, SDR39U1, SEC14L2, SEC16B, SEC22A, SEC61A2, SEC61B, SECISBP2, SELENBP1, SELENOO, SELENOS, SELENOW, SEMA3B, SEMA3G, SEMA4B, SEMA4G, SEMA6B, SENP2, SENP3, SENP3-EIF4A1, SENP7,
SENP8, SEPHS2, SEPSECS, SEPTIN7P2, SERAC1, SERF2, SERINC4, SERPINA1, SERPINA12, SERPINA4, SERPINA7, SERPINB1, SERPINB6, SERPINB9, SERPINC1, SERPINE1, SERPINF2, SERTAD1, SERTAD3, SESN1, SETD1A, SETD9, SETDB1, SETMAR, SEZ6L2,
SF3A3, SF3B2, SF3B4, SF3B5, SF3B6, SFI1, SFR1, SFSWAP, SFT2D3, SFXN3, SFXN4, SFXN5, SGCB, SGF29, SGK2, SGK3, SGO1, SGPP1, SGSH, SGSM2, SH2B1, SH3BGR, SH3BGRL, SH3BGRL3, SH3BP1,
SH3BP5L, SH3GLB2, SHANK3, SHARPIN, SHC2, SHCBP1, SHFL, SHLD1, SHLD2, SHMT1, SHMT2, SHPK, SHROOM1, SIDT2, SIGMAR1, SIKE1, SIL1, SIN3A, SIN3B, SIPA1L3, SIRT2, SIRT3, SIRT5, SIRT6, SIX5,
SKA1, SKA3, SKIC8, SLC10A3, SLC10A7, SLC12A6, SLC12A9, SLC16A13, SLC16A6, SLC17A2, SLC17A5, SLC18B1, SLC22A31, SLC22A7, SLC22A9, SLC25A10, SLC25A14, SLC25A15, SLC25A16, SLC25A19, SLC25A20, SLC25A21, SLC25A22, SLC25A23, SLC25A24,
SLC25A25, SLC25A29, SLC25A30, SLC25A32, SLC25A39, SLC25A4, SLC25A42, SLC25A43, SLC25A46, SLC25A5, SLC25A5-AS1, SLC25A53, SLC25A6, SLC26A1, SLC26A11, SLC27A1, SLC27A4, SLC27A5, SLC2A10, SLC2A11, SLC2A14, SLC2A4, SLC2A6, SLC30A6, SLC30A9,
SLC31A2, SLC33A2, SLC35A1, SLC35A2, SLC35A3, SLC35A5, SLC35B1, SLC35B3, SLC35B4, SLC35D4, SLC35F2, SLC35F6, SLC36A1, SLC38A6, SLC38A7, SLC38A9, SLC39A1, SLC39A11, SLC39A13, SLC39A3, SLC39A4, SLC39A5, SLC3A2, SLC40A1, SLC44A3,
SLC46A1, SLC49A4, SLC4A1AP, SLC52A2, SLC5A9, SLC60A2, SLC61A1, SLC66A1, SLC66A2, SLC67A1-AS, SLC67A2, SLC68A1, SLC6A8, SLC6A9, SLC71A2, SLC71A3P, SLC7A6OS, SLC8B1, SLC9A3-OT1, SLC9A6, SLC9A7, SLC9A8, SLC9D1, SLED1, SLIRP,
SLU7, SMAD6, SMARCAL1, SMARCC2, SMARCD1, SMC1A, SMC2, SMC6, SMCR5, SMCR8, SMDT1, SMG5, SMG6, SMG8, SMG9, SMIM12, SMIM14, SMIM15, SMIM26, SMIM29, SMIM8, SMPD2, SMTN, SMUG1, SMYD3,
SMYD4, SNAI1, SNAPC2, SNAPC4, SNAPC5, SNAPIN, SNF8, SNHG1, SNHG11, SNHG12, SNHG32, SNHG5, SNHG6, SNHG7, SNHG8, SNN, SNORA10, SNORA11B, SNORA13, SNORA16A, SNORA17A, SNORA17B, SNORA19, SNORA21, SNORA23,
SNORA24, SNORA26, SNORA27, SNORA28, SNORA2B, SNORA30, SNORA33, SNORA36A, SNORA38, SNORA3A, SNORA3B, SNORA44, SNORA48, SNORA50C, SNORA51, SNORA52, SNORA56, SNORA57, SNORA58, SNORA5B, SNORA6, SNORA60, SNORA61, SNORA63, SNORA64,
SNORA65, SNORA68, SNORA69, SNORA70, SNORA70E, SNORA71A, SNORA71C, SNORA71E, SNORA7A, SNORA7B, SNORA80B, SNORA80E, SNORA81, SNORD10, SNORD100, SNORD101, SNORD102, SNORD104, SNORD105, SNORD105B, SNORD11, SNORD110, SNORD116-1, SNORD116-18, SNORD116-20,
SNORD117, SNORD11B, SNORD12C, SNORD138, SNORD139, SNORD15B, SNORD16, SNORD18A, SNORD18B, SNORD18C, SNORD19, SNORD19B, SNORD1A, SNORD1B, SNORD1C, SNORD2, SNORD21, SNORD25, SNORD26, SNORD32A, SNORD33, SNORD34, SNORD35A, SNORD35B, SNORD37,
SNORD38A, SNORD38B, SNORD42A, SNORD44, SNORD45A, SNORD45B, SNORD46, SNORD48, SNORD49A, SNORD49B, SNORD4A, SNORD4B, SNORD50A, SNORD50B, SNORD52, SNORD54, SNORD55, SNORD58A, SNORD58B, SNORD58C, SNORD61, SNORD65, SNORD70, SNORD72, SNORD74,
SNORD75, SNORD76, SNORD77, SNORD82, SNORD83A, SNORD87, SNORD88C, SNORD89, SNORD91A, SNORD91B, SNORD93, SNORD99, SNRNP25, SNRNP35, SNRNP40, SNRPD2, SNUPN, SNX11, SNX15, SNX16, SNX22, SNX29, SNX8, SOAT1, SOAT2,
SOCS1, SOCS4, SOWAHD, SOX12, SOX18, SOX9, SP100, SP140L, SP2, SPA17, SPACA5, SPAG1, SPAG16, SPAG5, SPAG5-AS1, SPAG7, SPAG8, SPATA12, SPATA18, SPATA20, SPATA24, SPATA2L, SPATA33, SPC24, SPDL1,
SPG11, SPG21, SPHK2, SPIN2B, SPIN3, SPIN4, SPINDOC, SPIRE1, SPIRE2, SPMIP5, SPNS1, SPOUT1, SPP1, SPPL2A, SPPL2B, SPR, SPRTN, SPRYD3, SPRYD4, SPRYD7, SPSB3, SQSTM1, SRARP, SRCAP, SRCIN1,
SRD5A3, SRFBP1, SRGAP2B, SRM, SRP14, SRP19, SRP54, SRP68, SRPK2, SRPRA, SRR, SRSF5, SRSF9, SRXN1, SRY, SS18L2, SSBP1, SSC4D, SSH1, SSR2, SSR4, ST20, ST20-AS1, ST20-MTHFS, ST3GAL3,
ST3GAL4, ST6GALNAC4, STAG3L4, STAMBP, STARD9, STAT2, STAT6, STAU2, STBD1, STEAP1, STEAP3, STEEP1, STK10, STK11IP, STK16, STK17B, STK3, STK36, STMN3, STN1, STOML2, STPG1, STRA13, STRADA, STRIP1,
STRIP2, STUB1, STX10, STX12, STX1A, STX2, STX4, STX8, STXBP2, STXBP3, SUDS3, SUGCT, SUGP1, SUGT1, SULT1A2, SULT1C4, SULT2A1, SUMF1, SUMF2, SUMO1P3, SUN2, SUOX, SUPT20H, SUPT7L, SURF1,
SURF2, SUZ12, SUZ12P1, SVBP, SVIP, SWAP70, SWI5, SWSAP1, SWT1, SYCE3, SYDE1, SYDE2, SYF2, SYNE4, SYNGR2, SYNGR4, SYNJ1, SYNRG, SYS1, SYS1-DBNDD2, SYTL1, SYVN1, SZT2, TAB1, TACC3,
TACO1, TADA2A, TADA3, TAF10, TAF12, TAF13, TAF1C, TAF1D, TAF2, TAF3, TAF4B, TAF5, TAF6, TAF6L, TAF7, TAF8, TAFAZZIN, TAMM41, TANGO6, TAOK3, TAPBPL, TARBP2, TARS2, TARS3, TAS1R1,
TAS2R4, TAS2R46, TAX1BP3, TBC1D13, TBC1D2, TBC1D25, TBC1D7, TBC1D8B, TBCC, TBCCD1, TBCE, TBL3, TBX6, TCAIM, TCEA2, TCEAL1, TCEAL4, TCEAL8, TCEAL9, TCEANC, TCF3, TCF7, TCFL5, TCHP, TCIM,
TCIRG1, TCOF1, TCP11L1, TCP11L2, TCTN1, TCTN2, TDP1, TDRKH, TECPR1, TECPR2, TEDC2, TEFM, TEKT4P2, TELO2, TEP1, TEPSIN, TERF1, TERF2IP, TERT, TESK1, TESK2, TEX14, TEX22, TEX261, TFIP11,
TFPT, TFR2, TGDS, TGFB1, TGIF2-RAB5IF, THADA, THAP1, THAP10, THAP3, THAP5, THAP7, THAP7-AS1, THBS3, THEM4, THEM6, THNSL1, THOC1, THOC3, THOC5, THOC6, THPO, THUMPD1, THUMPD3, THYN1, TICAM1,
TIGD2, TIMCC, TIMELESS, TIMM10, TIMM10B, TIMM13, TIMM17A, TIMM17B, TIMM22, TIMM23, TIMM29, TIMM44, TIMM50, TIMM8A, TIMM8B, TIMM9, TIMMDC1, TIMP2, TINAGL1, TIPE1, TIPIN, TIPRL, TIRAP, TK2, TLCD3A,
TLCD5, TLE5, TLN1, TLNRD1, TM2D1, TM4SF5, TMA7, TMC7, TMED1, TMED4, TMED9, TMEM101, TMEM106A, TMEM106B, TMEM106C, TMEM109, TMEM120B, TMEM121, TMEM126A, TMEM126B, TMEM128, TMEM129, TMEM134, TMEM138, TMEM139,
TMEM141, TMEM143, TMEM144, TMEM147, TMEM14A, TMEM14C, TMEM14EP, TMEM150A, TMEM151A, TMEM160, TMEM161A, TMEM164, TMEM167A, TMEM167B, TMEM168, TMEM177, TMEM18, TMEM183A, TMEM183BP, TMEM184A, TMEM185B, TMEM192, TMEM198, TMEM205, TMEM208,
TMEM209, TMEM214, TMEM216, TMEM219, TMEM234, TMEM237, TMEM242, TMEM25, TMEM250, TMEM253, TMEM256, TMEM256-PLSCR3, TMEM267, TMEM268, TMEM278, TMEM35B, TMEM39B, TMEM41A, TMEM42, TMEM43, TMEM44, TMEM45A, TMEM50A, TMEM50B, TMEM52,
TMEM53, TMEM62, TMEM65, TMEM67, TMEM70, TMEM79, TMEM86B, TMEM8B, TMEM9, TMEM91, TMEM98, TMEM9B, TMSB10, TMSB4Y, TMT1B, TMTC4, TMUB2, TMX3, TNFAIP1, TNFRSF14, TNFSF10, TNIP2, TNK2, TNNC1, TNRC6B,
TNS2, TNS4, TOB2P1, TOE1, TOM1L1, TOM1L2, TOMM22, TOMM40L, TOMM6, TOMM7, TONSL, TOP1MT, TOP2A, TOP3A, TOP3B, TOP6BL, TOPBP1, TOR1A, TOR1AIP1, TOR1B, TOR3A, TP53, TP53INP2, TP53TG1, TP73,
TPCN1, TPD52L2, TPGS1, TPMT, TPP1, TPR, TPRG1L, TPRKB, TPST2, TPT1, TRADD, TRAF3IP2, TRAF4, TRAF6, TRAFD1, TRAIP, TRAM1, TRAPPC1, TRAPPC11, TRAPPC12, TRAPPC13, TRAPPC14, TRAPPC2, TRAPPC2B, TRAPPC2L,
TRAPPC3, TRAPPC5, TRAPPC6A, TRAPPC6B, TRAPPC8, TRAPPC9, TRIAP1, TRIM11, TRIM13, TRIM14, TRIM15, TRIM23, TRIM37, TRIM38, TRIM41, TRIM46, TRIM56, TRIM65, TRIP10, TRIP4, TRMT10A, TRMT10B, TRMT10C, TRMT112, TRMT1L,
TRMT2B, TRMT44, TRMT5, TRMT6, TRMT61A, TRNAU1AP, TRNT1, TROAP, TRPC1, TRPT1, TRPV2, TRRAP, TRUB2, TSACC, TSC2, TSC22D4, TSEN34, TSEN54, TSFM, TSGA10, TSKU, TSLIG1, TSPAN17, TSPAN31, TSPAN4,
TSPAN6, TSPAN9, TSPEAR-AS2, TSPYL4, TSR1, TSR2, TSSC4, TSSK6, TTC12, TTC13, TTC14, TTC19, TTC23, TTC27, TTC28, TTC31, TTC38, TTC4, TTC9C, TTF1, TTI2, TTK, TTLL12, TTLL5, TTPAL,
TTTY10, TTTY12, TTTY19, TUBA1B, TUBB1, TUBB2A, TUBB3, TUBB6, TUBE1, TUBG2, TUBGCP4, TUBGCP5, TUFM, TUFT1, TULP3, TUSC2, TUT1, TVP23B, TVP23C, TVP23C-CDRT4, TWF1, TWF2, TWNK, TXLNA, TXN2,
TXNDC12, TXNDC16, TXNDC17, TXNIP, TXNRD2, TXNRD3, TYK2, TYMS, TYMSOS, TYRO3, TYRO3P, TYW1, TYW1B, U2AF1L4, UAP1L1, UBA3, UBA52, UBA6, UBALD1, UBB, UBE2A, UBE2C, UBE2D4, UBE2L6, UBE2M,
UBE2Q1, UBE2S, UBE2T, UBE2V2, UBE3D, UBIAD1, UBL4A, UBL5, UBL7, UBLCP1, UBN1, UBQLN4, UBR7, UBTF, UBXN1, UBXN6, UBXN8, UCK1, UCP2, UEVLD, UFC1, UFD1, UFL1, UFM1, UFSP1,
UFSP2, UGGT2, ULK1, ULK3, ULK4, UNC119B, UNC13B, UNC13D, UNC45A, UNC50, UNC5CL, UNC93A, UNG, UPF3B, UPK3A, UPP1, UQCC2, UQCC3, UQCC5, UQCR10, UQCRB, UQCRC1, UQCRH, URGCP, UROD,
USB1, USE1, USF1, USF2, USP18, USP19, USP20, USP21, USP27X, USP28, USP30, USP34, USP39, USP40, USP42, USP45, USP49, USP5, USP53, USP54, USP9X, USP9Y, UTP14A, UTP15, UTP25,
UTP4, UTP6, UVRAG, UVSSA, UXT, VAMP1, VAMP2, VAMP4, VAMP5, VAMP8, VCPKMT, VEGFB, VIL1, VIPAS39, VKORC1L1, VMA12, VMA22, VMAC, VPS11, VPS13D, VPS16, VPS18, VPS25, VPS26B, VPS28,
VPS29, VPS33A, VPS33B, VPS37D, VPS39, VPS45, VPS53, VPS72, VPS8, VPS9D1, VSIG10, VSIG10L, VTN, VWA1, WARS1, WASF1, WASH2P, WASHC3, WASHC5, WBP1, WBP1L, WBP2, WDCP, WDHD1, WDPCP,
WDR11, WDR12, WDR13, WDR18, WDR19, WDR24, WDR25, WDR27, WDR3, WDR4, WDR41, WDR45, WDR47, WDR55, WDR70, WDR73, WDR77, WDR81, WDR82, WDR83, WDR83OS, WDR89, WDR91, WDR93, WDSUB1,
WDTC1, WEE1, WFDC3, WHAMMP3, WIPF2, WNK4, WRAP53, WRAP73, WSB2, WTIP, WWOX, XAB2, XBP1, XPC, XPO5, XRCC1, XRCC4, XRCC6, XTBD1, XYLT2, YAE1, YARS1, YARS2, YIF1A, YIF1B,
YIPF1, YIPF2, YIPF3, YJU2, YJU2B, YME1L1, YPEL3, YPEL5, YRDC, ZBED5, ZBED8, ZBED8L, ZBTB17, ZBTB18, ZBTB2, ZBTB24, ZBTB3, ZBTB37, ZBTB42, ZBTB45, ZBTB47, ZBTB48, ZBTB8A, ZC2HC1A, ZC3H10,
ZC3H12D, ZC3H14, ZC3H6, ZC3HAV1L, ZC3HC1, ZCCHC10, ZCCHC17, ZCCHC24, ZCCHC3, ZCCHC4, ZCCHC9, ZDBF2, ZDHHC12, ZDHHC13, ZDHHC21, ZDHHC3, ZDHHC4, ZDHHC8, ZER1, ZFAND2B, ZFAND4, ZFAS1, ZFP14, ZFP37, ZFP41,
ZFP62, ZFP64, ZFP69, ZFP69B, ZFP82, ZFP90, ZFPL1, ZFYVE1, ZFYVE19, ZFYVE26, ZGRF1, ZHX3, ZIK1, ZKSCAN2, ZKSCAN4, ZKSCAN7, ZMAT2, ZMAT5, ZMIZ2, ZMPSTE24, ZMYM5, ZMYM6, ZMYND12, ZNF10, ZNF100,
ZNF106, ZNF107, ZNF114, ZNF136, ZNF138, ZNF140, ZNF142, ZNF143, ZNF16, ZNF160, ZNF165, ZNF169, ZNF17, ZNF174, ZNF175, ZNF18, ZNF180, ZNF181, ZNF182, ZNF184, ZNF197, ZNF2, ZNF200, ZNF205, ZNF211,
ZNF212, ZNF213, ZNF217, ZNF222, ZNF223, ZNF224, ZNF225, ZNF226, ZNF227, ZNF23, ZNF230, ZNF234, ZNF235, ZNF25, ZNF252P, ZNF252P-AS1, ZNF256, ZNF26, ZNF260, ZNF264, ZNF266, ZNF268, ZNF274, ZNF276, ZNF280B,
ZNF280C, ZNF283, ZNF30, ZNF300, ZNF304, ZNF318, ZNF319, ZNF321P, ZNF324, ZNF331, ZNF333, ZNF334, ZNF335, ZNF337, ZNF33A, ZNF33B, ZNF343, ZNF345, ZNF350, ZNF354B, ZNF358, ZNF37A, ZNF37BP, ZNF394, ZNF397,
ZNF398, ZNF407, ZNF408, ZNF41, ZNF414, ZNF416, ZNF417, ZNF419, ZNF420, ZNF425, ZNF426, ZNF428, ZNF429, ZNF430, ZNF431, ZNF432, ZNF433, ZNF436, ZNF436-AS1, ZNF440, ZNF441, ZNF442, ZNF449, ZNF45, ZNF473,
ZNF48, ZNF480, ZNF483, ZNF487, ZNF493, ZNF496, ZNF497, ZNF500, ZNF503, ZNF503-AS2, ZNF510, ZNF512B, ZNF519, ZNF524, ZNF527, ZNF530, ZNF542P, ZNF543, ZNF544, ZNF546, ZNF547, ZNF549, ZNF550, ZNF552, ZNF554,
ZNF555, ZNF556, ZNF557, ZNF559, ZNF559-ZNF177, ZNF561, ZNF566, ZNF569, ZNF570, ZNF572, ZNF573, ZNF574, ZNF576, ZNF579, ZNF583, ZNF584, ZNF585A, ZNF587, ZNF593, ZNF594, ZNF595, ZNF596, ZNF599, ZNF600, ZNF605,
ZNF606, ZNF607, ZNF611, ZNF613, ZNF615, ZNF619, ZNF620, ZNF623, ZNF624, ZNF625, ZNF625-ZNF20, ZNF626, ZNF628, ZNF629, ZNF646, ZNF653, ZNF655, ZNF660, ZNF668, ZNF669, ZNF674, ZNF675, ZNF678, ZNF680, ZNF682,
ZNF684, ZNF688, ZNF689, ZNF69, ZNF691, ZNF692, ZNF696, ZNF70, ZNF701, ZNF703, ZNF706, ZNF707, ZNF708, ZNF71, ZNF711, ZNF714, ZNF718, ZNF724, ZNF738, ZNF74, ZNF746, ZNF747, ZNF76, ZNF761, ZNF764,
ZNF765, ZNF766, ZNF767P, ZNF768, ZNF77, ZNF771, ZNF773, ZNF775, ZNF777, ZNF778, ZNF781, ZNF784, ZNF786, ZNF788P, ZNF790, ZNF805, ZNF808, ZNF81, ZNF813, ZNF83, ZNF830, ZNF837, ZNF839, ZNF84, ZNF841,
ZNF844, ZNF845, ZNF846, ZNF850, ZNF862, ZNF878, ZNF883, ZNF90, ZNFX1, ZNG1A, ZNG1B, ZNG1C, ZNG1E, ZNHIT1, ZNRD2, ZNRF2P1, ZNRF2P2, ZPR1, ZRSR2, ZSCAN20, ZSCAN21, ZSCAN22, ZSCAN26, ZSCAN29, ZSCAN31,
ZSCAN32, ZSCAN9, ZSWIM1, ZSWIM3, ZSWIM7, ZW10, ZWILCH, ZWINT, ZXDB, ZZEF1

Gene set: H3K79me2_HepG2_hg19_1
